neuroblast migration (GO:0097402)
Caenorhabditis elegans, WormEnrichr library GO Biological Process 2018

Set type: genes annotated to a Gene Ontology biological process

Genes (15):
cam-1, cdh-4, cfz-2, cwn-1, cwn-2, egl-20, lin-17, lin-44, mab-5, mig-1, mig-21, mom-2, mom-5, ptp-3, unc-40
